# cell death: increased

Organism: Candida albicans SC5314
Source: Candida Genome Database phenotype annotations

The cessation of the life of an individual cell.

Genes whose perturbation gives this phenotype (2):
- BCY1 (cAMP-dependent protein kinase regulatory subunit): null, homozygous diploid, classical genetics PMID:28105026
- CNB1 (calcineurin regulatory subunit B): null, homozygous diploid, classical genetics PMID:20870881
